# Elevated circulating fumarate concentration

Organism: Homo sapiens
Source: Human Phenotype Ontology gene annotations

An increased concentration of fumarate, an intermediate in the citric acid cycle, in the blood circulation.

Genes with this phenotype in their diseases (1):
- UQCRC2 (ubiquinol-cytochrome c reductase core protein 2): mitochondrial complex III deficiency nuclear type 5 (OMIM:615160, 1/3)

Identifier: HP:0033504
Parent terms: is a Abnormal circulating dicarboxylic acid concentration
